# CREM (cAMP responsive element modulator)

Organism: Homo sapiens
Source: ChEA3 tissue library, lung
Content: genes co-expressed with the factor in samples of this tissue

Co-expressed genes (300):
SYTL3, TNFRSF18, BTG1, SELENOK, CYTIP, SIAH2, KLRB1, NSMCE3, CLEC2B, RP11-61L23.2, ID2, XCL1, CD7, ORAI1, P2RY10, PITPNC1, DUSP2, XCL2, RHOH, PNRC1, SMAP2, SRGN, FYN, PIM2, TERF2IP,
AC125232.1, GNA13, NFKB1, TNFRSF4, SLC2A3, ISG20, TSC22D3, IL2RG, RAB8B, RASSF5, PTGER4, SNAI3, S1PR4, ADORA2A, RHBDD2, ANKRD37, DDIT4, GFI1, RORA, ALDOC, PHF1, FNBP1, DNAJB9, BATF, SH2D2A,
DUSP10, GNA15, PIK3IP1, GATA3, ICOS, ARID5A, CD53, HILPDA, RP11-572P18.1, PPP3CC, GYPC, TRGC1, RP11-651P23.4, DEDD2, IGFLR1, RAB9A, RP11-705C15.2, TNFRSF1B, RAB39B, CDC26, RNASEK, CD96, TREX1, ELF1, CDC42SE2,
DEF6, NFIL3, IL21R, IRF4, GOLGA7, PDE4B, MAP3K8, CCR8, FTH1, PDE4A, LPXN, HBP1, SLC7A5P2, BACH2, SAMSN1, PPP1R16B, STK17A, CXCR4, GUK1, SARAF, GMFG, IL12RB2, ZNF394, STAT5A, TCF7,
CTD-2287O16.1, UBE2D3, ITM2A, RASGRP1, SLC71A1, CD300A, JMJD6, TAP1, MFNG, RELB, CCNH, CDC14A, TRBJ1-3, TMIGD2, CHIC2, TRGV9, TIFA, FOXO1, TRBJ1-5, RNF166, CHST7, INPP5D, EVI2A, SERPINB9, CCSER2,
GPR183, TRDC, HLA-B, BMAL1, SPSB3, ADGRE5, TRBC1, SESN1, RUNX3, ERN1, GNG2, IL18R1, FBXL15, ZNF410, GPBP1, ACAP1, RSBN1, PIM1, PLCL2, MAT2B, CCR6, RP11-23J18.1, CD40LG, NINJ1, SAP30,
RP11-183G22.1, KLRC3, P2RY8, IL2RA, MATK, MEI1, ADAM8, LSM10, RAB33A, TRGV7, TNFAIP8, ARL4C, MTFP1, NR4A2, PBX4, MPZL3, SOCS1, P2RX5, NFU1, KMT2E, LEPROTL1, DOK2, LYSMD2, BANP, TNFSF11,
ITK, RAC1P2, GABPB1, HLA-H, ALKBH5, RP11-298A10.2, IL23R, SLC25A38, LTB, CCR7, ZFP36L2, ARHGDIB, ITPKB, CNPY3, RPS6P25, LSP1, DNAJB1, IL2, RPS2P24, PRKCH, ATP5F1EP2, ZNF331, HSH2D, KLHL28, NOD2,
TNFSF14, NR3C1, TNFAIP3, GPR18, ALOX5AP, FES, PRDM1, FBXL14, IKZF1, ZC3HAV1, FGFR1OP2, SATB1, NFATC1, SH2D1B, TBC1D10A, EIF4EP2, LTA, CD28, SPCS2P4, LY9, LCP1, MAP1LC3B2, EIF4A1P4, ARF6, CST7,
JAML, TOX2, CD69, RIN3, GTF2B, HLA-C, SLAMF1, CMC1, CD247, CMTM3, HLA-A, OSTF1, TMEM120A, ARHGAP9, MED30, TRGJ1, TRGJ2, SKAP1, NCR3, LITAF, ISCU, CD79B, ADPRM, CTLA4, SNX20,
SS18L2, ZHX2, PRKCQ, RGS1, TMSB4X, CYBA, HAPLN3, HECA, IL4I1, GPR65, TOMM20P2, TRAF1, TMEM71, CXorf65, MAP2K3, DHRS13, NFKBIE, LRRC8C, FGD3, TRBJ1-6, TASL, ITGB7, POMC, SIGLEC7, SUPV3L1,
TRBJ2-2, GBP2, IL2RB, CNOT8, WTAP, LDHAP4, ADA, RP4-765C7.2, FKBP11, IL18RAP, TRGJP1, PTPN22, TANK, ZNF574, TNFSF8, EIF1B, ITPRIPL1, RNF113A, PRKX, TXK, INSIG1, CSF2, DNAJB6, CDKN2D, PIM3
